Organism: Homo sapiens
Source: ChEA3 tissue library, lymphatic
Content: genes co-expressed with the factor in samples of this tissue

Co-expressed genes (300):
PKD2L2, NANOG, AC156455.2, EFCAB11, KB-1980E6.2, ATCAY, ALG14, LMNTD1, C2orf92, ZNF674, B3GALT1, CHST12, FRG1HP, RP11-58E21.1, RP11-646I6.3, DMAC2L, TSGA13, ZNF765, SENP8, GTF2IP7, DLEU1, PFN1P2, EBPL, CSPG4P12, HSPE1P10,
LRRD1, CSNK1A1L, DNAL1, HNRNPA1P54, SPATA17, FBXL2, RP11-586D19.1, DISP2, TIAM2, NMNAT1, ZNF383, TRIM72, WHAMMP3, RPL23AP17, SLITRK5, RP11-10O17.1, TSPAN10, ZNF891, STXBP4, PAQR7, FAM153CP, SSTR2, FBXO24, KIF6, PCDHA10,
PUS7L, NKAP, PAAF1, UBE2L4, PPP5D1P, MRLN, CCDC148, SMIM8, DYNAP, ZSCAN5A, ACOT11, ZNF442, MOCS3, TMEM191C, SMIM31, ZNF141, POLK, MPV17L, RPL13AP6, ZNF605, SERTAD4BP, TPTE2P2, CFAP97D1, CCDC122, RP11-484L7.1,
SBF2, COX7BP2, KIAA2012, HLA-L, MYLK3, ZNF546, WDR93, USP3, ZNF813, HSD17B13, TULP4, FABP7, DET1, ABRAXAS1, LRRC74B, PDE6A, CFAP107, RAET1E, SAG, SLC35E3, RIPPLY3, SLCO1A2, GLB1L3, AMZ1, ABO,
KCNA7, CCDC32, RP11-307A17.2, THUMPD3, PRR4, ZNF525, ZNF701, ZNF785, ZNF793, RP11-330M2.4, RP13-93L13.2, LINC01347, RSRC1, C12orf60, RP11-177B4.1, CROCCP3, SPOPL, OLA1P3, AC010886.2, IPO5P1, BMS1P17, CH17-472G23.2, VENTX, GCC2, SLC6A20,
FAM221A, HMBOX1, CDKL5, MEF2C, SCAND2P, RP5-1063M23.3, SRGAP1, FOXL2NB, ART3, AGBL4, LASP1NB, SEPTIN7P6, HNRNPA1P40, MCMDC2, GPR37L1, ZNF583, RP11-551L14.4, CDC40, TMF1, ZNF345, RP11-364B6.2, TAOK1, INSL6, ZBTB20, TMCO5B,
GOLGA2P11, LRRC74BNL, TERB1, LCORL, SUGT1P2, PCDHA4, ZNF714, GUSBP2, SLC25A51, MAGI2, EFCAB5, NPFFR1, RHBDL2, MEIOC, PXMP4, LRIG2, OPRD1, ZNF490, RPS2P45, ZNF566, RP11-566K19.12, GDPGP1, DCAF8L2, MRPS17P1, SLC19A4P,
RHBG, MED15P9, PIGBOS1, RP11-346I3.2, EPC1, CHST6, SLC68A1, ERCC4, PMCHL1, PCDHGA1, ZC3H6, AC016712.1, CTD-2311M21.2, RBM22P2, SLC28A2, RP11-381O7.3, RP11-353N4.5, SIGLEC8, IGHVII-30-43, TMEM231, ZNF778, RP11-480I12.9, RP11-339B9.1, UHRF2P1, CCDC200,
KCNJ13, BEND2, CEP41, IGLL3P, RP11-504P24.3, WTIP, LDHBP1, ACYP2, RP11-849H4.2, GANC, NOS1, ZNF470, ZNF493, RP11-809N15.3, SCIMP, HAP1, TIMM23B, ZNF19, LRRC37A, GTF2IP12, SLC25A21, ZNF544, UBE2L3, ZNF790, CTD-2554C21.2,
FRRS1L, RPL23AP87, RP11-503N18.5, SRGAP2, STK4, PGGT1B, SPINK9, GALR1, ZNF626, TMEM130, NYAP2, PCDHA9, CFAP92, FBXW10, ANKRD18DP, CRPPA, RP1-217P22.2, CA5B, CTC-539A10.7, AC073065.3, NBDY, DSE, KNOP1, IGKJ2, RP11-382D8.5,
NDUFV3, ZNF321P, L3MBTL1, RP11-209M4.1, SUGT1P3, FER1L5, RP11-310N16.1, UCHL3, MGC2752, CACNG8, IGKJ1, CTTNBP2NL, GSTO2, SHISAL2A, HYPK, ZNF267, XKR4, SIGLEC14, LINC00674, YWHAQP5, AK9, HMGN2P27, FBXW8, EFR3B, CDHR4,
CTD-3105H18.18, CTD-2568A17.1, PRR34, C15orf61, AK7, SPATA31C1, FAM149B1, CC2D2B, TMEM260, R3HDM2, ROCK1, ZBTB8B, RPL23AP34, RPL23AP32, CCPG1, KCNJ6, EAF1, RP11-124L9.2, PHLPP2, AKAP13, GEMIN6, CTD-2562G15.2, TMPRSS11BNL, RPS10P14, SUGT1

Transcription factor: ZNF774 (zinc finger protein 774)
